Non-syndromic male infertility due to sperm motility disorder
Homo sapiens, Orphanet rare diseases and associated genes

Non-syndromic male infertility due to sperm motility disorder is a rare, genetic, non-syndromic male infertility disorder characterized by infertility due to sperm with defects in their cilia/flagella structure, leading to absent motility or reduced forward motility in fresh ejaculate. Reduced semen volume, oligospermia and an increased number of abnormally structured spermatozoa is often present.

Identifier: ORPHA:276234
Parent terms: is a Male infertility due to sperm motility disorder

Associated genes (26):
- SSX1 (SSX family member 1): disease-causing germline mutation(s), PMID:36796361
- FSIP2 (fibrous sheath interacting protein 2): disease-causing germline mutation(s), PMID:30137358
- CFAP65 (cilia and flagella associated protein 65): disease-causing germline mutation(s), PMID:31413122
- USP26 (ubiquitin specific peptidase 26): disease-causing germline mutation(s), PMID:34202084
- SLC26A8 (solute carrier family 26 member 8): disease-causing germline mutation(s), PMID:23582645
- TTC29 (tetratricopeptide repeat domain 29): disease-causing germline mutation(s), PMID:31735292 PMID:31735294
- AK7 (adenylate kinase 7): disease-causing germline mutation(s), PMID:29365104
- DNALI1 (dynein axonemal light intermediate chain 1): disease-causing germline mutation(s), PMID:36792588 PMID:36726469
- CFAP251 (cilia and flagella associated protein 251): disease-causing germline mutation(s), PMID:30122540
- AK9 (adenylate kinase 9): disease-causing germline mutation(s), PMID:37713809
- CFAP44 (cilia and flagella associated protein 44): disease-causing germline mutation(s) (loss of function), PMID:28552195
- ACTL9 (actin like 9): disease-causing germline mutation(s), PMID:33626338
- DRC1 (dynein regulatory complex subunit 1): disease-causing germline mutation(s) (loss of function), PMID:34169321
- TTC21A (tetratricopeptide repeat domain 21A): disease-causing germline mutation(s), PMID:30929735
- CFAP70 (cilia and flagella associated protein 70): disease-causing germline mutation(s), PMID:31621862
- TEKT3 (tektin 3): disease-causing germline mutation(s), PMID:36708031
- CFAP43 (cilia and flagella associated protein 43): disease-causing germline mutation(s) (loss of function), PMID:28552195
- SEPTIN12 (septin 12): disease-causing germline mutation(s), PMID:22275165
- ARMC2 (armadillo repeat containing 2): disease-causing germline mutation(s), PMID:30686508
- CFAP69 (cilia and flagella associated protein 69): disease-causing germline mutation(s), PMID:29606301
- SPEF2 (sperm flagellar and cilia associated 2): disease-causing germline mutation(s) (loss of function), PMID:31151990
- AKAP4 (A-kinase anchoring protein 4): disease-causing germline mutation(s) (loss of function), PMID:34415320
- SPAG17 (sperm associated antigen 17): disease-causing germline mutation(s), PMID:28548327
- DNAH1 (dynein axonemal heavy chain 1): disease-causing germline mutation(s), PMID:24360805
- DNAH17 (dynein axonemal heavy chain 17): disease-causing germline mutation(s), PMID:31178125
- CATSPER1 (cation channel sperm associated 1): disease-causing germline mutation(s), PMID:19344877
